# protein homooligomerization (GO:0051260)

Organism: Danio rerio
Source: FishEnrichr library GO Biological Process 2018
Set type: genes annotated to a Gene Ontology biological process

Genes (26):
- asic1b (acid sensing ion channel subunit 1b)
- p2rx4a (purinergic receptor P2X, ligand-gated ion channel, 4a)
- bmpr1aa (bone morphogenetic protein receptor type 1Aa)
- slc22a7b.1 (solute carrier family 22 member 7b, tandem duplicate 1)
- letm1 (leucine zipper and EF-hand containing transmembrane protein 1)
- usp16 (ubiquitin specific peptidase 16)
- prmt8b (protein arginine methyltransferase 8b)
- nrp2a (neuropilin 2a)
- atp5if1a (ATP synthase inhibitory factor subunit 1a)
- rbmx (RNA binding motif protein X-linked)
- tp53 (tumor protein p53)
- spast (spastin)
- c1qa (complement C1q A chain)
- atp5if1b (ATP synthase inhibitory factor subunit 1b)
- acvr1l (activin A receptor, type 1 like)
- uox (urate oxidase)
- blm (BLM RecQ like helicase)
- asic1a (acid sensing ion channel subunit 1a)
- caprin1a (cell cycle associated protein 1a)
- tdo2a (tryptophan 2,3-dioxygenase a)
- scara5 (scavenger receptor class A, member 5 (putative))
- otol1a (otolin 1a)
- asic1c (acid-sensing (proton-gated) ion channel 1c)
- glra1 (glycine receptor, alpha 1)
- aep1 (aerolysin-like protein)
- tdo2b (tryptophan 2,3-dioxygenase b)
